Therapeutic Target Database, literature-reported target

Drugs by highest clinical status
Investigative: HJC 0350 (inhibitor); ESI-09 (inhibitor)

Function: Guanine nucleotide exchange factor (GEF) for RAP1A, RAP1B and RAP2A small GTPases that is activated by binding cAMP. Seems not to activate RAB3A. Involved in cAMP-dependent, PKA-independent exocytosis through interaction with RIMS2 (By similarity).
Synonyms: cAMP-regulated guanine nucleotide exchange factor II; cAMP-GEFII; Exchange protein directly activated by cAMP 2; Exchange factor directly activated by cAMP 2; EPAC2; EPAC 2; CGEF2
Gene: RAPGEF4
Target: Rap guanine nucleotide exchange factor 4 (EPAC2)
